LAMC1 (Homo sapiens): relations recorded in MSigDB transcription factor motif sets

LAMC1 has its expression controlled by BACH1; ETV4; FOXO4; FOXQ1; GABPA; GABPB2; IRF1; JUN; MAFG; NFE2; NFE2L1; NFE2L2; VSX1; ZHX2.